# methylprednisolone

Organism: Homo sapiens
Source: Probes & Drugs

Targets (4):
- ALDH1A1 (aldehyde dehydrogenase 1 family member A1): biochemical pActivity 5.0
- CYP3A4 (cytochrome P450 family 3 subfamily A member 4): biochemical pActivity 5.0
- HIF1A (hypoxia inducible factor 1 subunit alpha): biochemical pActivity 7.4
- HSD17B10 (hydroxysteroid 17-beta dehydrogenase 10): biochemical pActivity 4.9
